Set: crossed
Species: Homo sapiens
Database: Harmonizome dataset GeneRIF Biological Term Annotations
Set type: biological term
Association: gene-biological term associations from literature-supported statements describing functions of genes
Measurement: association by literature curation

Genes (12):
VTN, IGF2R, MAP3K5, MUC1, BIRC2, HLA-DRB5, XIAP, NOTCH1, PRKCQ, PGAM5, DIABLO, PAH
